positive regulation of protein localization to kinetochore (GO:1905342)
Caenorhabditis elegans, WormEnrichr library Coexpression Predicted GO Biological Process 2018

Set type: genes predicted for the term from their co-expression with genes already linked to it

Genes (109):
ani-1, apc-1, aspm-1, bmk-1, capg-1, cdk-2, cep-1, cku-70, ctf-4, cyk-4, czw-1, dcr-1, dna-2, drp-1, dsh-2, ect-2, efl-1, eftu-2, emb-5, fcd-2, fzy-1, glp-1, gon-4, hcf-1, hcp-1,
hcp-2, hcp-4, hcp-6, him-1, him-17, hira-1, hsr-9, htp-3, icp-1, ifet-1, isw-1, kle-2, klp-19, knl-1, lex-1, lin-35, lin-5, lin-53, mat-3, mcm-10, mcm-4, mcm-7, mel-28, mes-4, met-2,
mre-11, msh-2, msh-6, mtr-4, mus-101, mut-7, nasp-2, nmy-2, npp-10, npp-14, npp-15, npp-2, npp-21, npp-3, npp-5, npp-6, npp-8, orc-1, orc-5, parg-1, pash-1, pig-1, plk-1, pold-1, pole-1,
pri-1, prp-8, rga-3, rha-1, rnr-1, rpa-1, rpn-2, scc-1, scc-3, sep-1, sftb-1, sin-3, skp-1, slx-1, smc-4, smgl-2, spd-2, spd-5, spt-16, spt-5, syf-3, T16G12.6, tftc-3, tim-1, top-2,
tpp-2, trr-1, ubq-1, ubr-5, ulp-2, wee-1.3, zen-4, zyg-12, zyg-9
